DisGeNET Gene-Disease Associations
Organism: Homo sapiens
Source: Harmonizome
Gene-disease associations sourced from curated repositories, GWAS catalogues, animal models and the scientific literature

## Hereditary Edema Of Legs
Genes: FLT4, VEGFC

## Robinow Syndrome, Autosomal Dominant
Genes: DVL1, DVL3, ROR2, WNT5A

## Deficiency Of Adenylate Kinase
Genes: AK1

## Foreign Body Giant Cell Granuloma
Genes: APCS, MCAT, MCPH1, SLC16A1

## Abnormality Of The Periosteum
Genes: FGFR2

## Degenerative Scoliosis
Genes: AMH

## Myoglobinuria, Acute Recurrent, Autosomal Recessive
Genes: LPIN1

## Papillary Squamous Cell Carcinoma
Genes: CDKN2A, TP53

## Non-Advanced Adenomas
Genes: KRAS, MMP9

## Dystrophy, Granular
Genes: ACD, MATN4, TBCD, TGFBI

## Chronic Sensorineural Polyneuropathy
Genes: ARSI

## Deficiency Of Phosphoserine Phosphatase
Genes: PSPH

## Glioma Susceptibility
Genes: BRCA2, POT1, PTEN

## Aortocaval Fistula
Genes: EFNB2, EIF4EBP1, FOXO4, NOX4, RPS6, SLC6A2

## Pediatric Human Immunodeficiency Virus Infection
Genes: AGRP, ARTN, CCR2, CCR5

## Cerebrovascular Amyloidosis
Genes: APOE, APP, SOD2, TGFB1

## 3-Phosphoglycerate Dehydrogenase Deficiency
Genes: PHGDH

## Giant Axonal Neuropathy, Autosomal Dominant
Genes: DCAF8

## Follicular Atrophoderma And Basal Cell Epitheliomata
Genes: ACTRT1, GLI1

## Cervical Disc Disorder
Genes: AVPR2

## Malignant Giant Cell Tumor Of Bone
Genes: H3-3A, H3-3B, TP53

## Other Specified Immunodeficiencies
Genes: DNMT3B

## Giant Cell Tumor Of Soft Tissue
Genes: H3-3A, H3-3B, ITGAV

## Rheumatoid Arthritis In Remission
Genes: MSTN

## Progressive Polyneuropathy With Bilateral Striatal Necrosis
Genes: SLC25A19

## Syndromic Multisystem Autoimmune Disease Due To Itch Deficiency
Genes: ITCH

## Acute Disseminated Intravascular Coagulation
Genes: EGFR

## Tubular Adenoma Of Colon
Genes: FFAR2, MLH1, MSH2

## Peroxisomal Fatty Acyl-Coa Reductase 1 Disorder
Genes: CRX, FAR1, RPGR

## Subacute Hepatic Necrosis
Genes: HFE

